Disease: Waardenburg syndrome type 2E
Species: Rattus norvegicus
Database: Alliance of Genome Resources disease annotations
Description: A Waardenburg syndrome characterized by pigmentary abnormalities of the hair, skin, and eyes, congenital sensorineural hearing loss, and absence of lateral displacement of the inner canthus of each eye that has material basis in heterozygous mutations in the SOX10 gene on chromosome 22q13.
Identifier: DOID:0110956
Synonyms: hypogonadotropic hypogonadism with anosmia and deafness, with or without hypopigmentation; Waardenburg Syndrome Type 2E, With Neurologic Involvement; Waardenburg syndrome type 2E, with or without neurologic involvement; Waardenburg Syndrome Type 2E, Without Neurologic Involvement; Waardenburg syndrome type IIE; WS2E
Parent terms: is a Waardenburg Syndrome Type 2
Evidence codes: IEA electronic annotation

Associated genes (1):
- Sox10 (SRY-box transcription factor 10): implicated via orthology, IEA based on SOX10 (Hsa)
